Organism: Drosophila melanogaster
Source: Alliance of Genome Resources disease annotations
Evidence codes: IEA electronic annotation

Associated genes (1):
- mei-9 (meiotic 9): implicated via orthology, IEA based on ERCC4 (Hsa)

Disease: polyneuropathy due to drug
Identifier: DOID:14184
Parent terms: is a inflammatory and toxic neuropathy
